Kinase: ARAF (A-Raf proto-oncogene, serine/threonine kinase)
Species: Homo sapiens
Database: KEA3, prePPI library
Content: binding partners predicted by PrePPI

Interacting proteins (505):
AAK1, ABL1, ABL2, ACTA2, ACVR1, ACVR1B, ACVR1C, ACVR2A, ACVRL1, AGTRAP, AHCY, AIFM1, AKT1, AKT2, AKT3, AKTIP, ALK, AMHR2, ANKFY1, ANKRD13C, ANKRD52, APP, ARAF, ARRB2, ASS1,
ATM, ATP5F1B, ATP5MK, AURKA, AXL, BAD, BAG2, BAG6, BAP1, BCKDK, BCR, BLK, BMPR1A, BMPR1B, BMPR2, BMX, BRAF, BTK, CALU, CAMK1, CAMK1D, CAMK1G, CAMK2A, CAMK2B, CAMK2G,
CAMKK1, CAMKK2, CAPN1, CCDC22, CCNB1, CCND1, CCND3, CCNF, CCNY, CCNYL1, CDC37, CDC42BPA, CDC42BPB, CDC42BPG, CDK10, CDK11B, CDK12, CDK16, CDK17, CDK18, CDK2, CDK20, CDK4, CDK5, CDK5R1,
CDK6, CDK8, CDK9, CDKL3, CHD6, CHEK1, CHUK, CILK1, CLK2, CLK3, CLK4, CNPPD1, COBL, COG7, COPS3, COPS6, COQ8B, CPS1, CSF1R, CSK, CSNK1A1, CSNK1D, CSNK1E, CSNK1G2, CSNK1G3,
CSNK2A1, CSNK2A2, CSNK2A3, CSNK2B, CTNNA1, CTNNB1, CUL1, DAPK1, DAPK2, DAPK3, DAXX, DBNL, DDR1, DDR2, DDX3X, DDX5, DGKZ, DIDO1, DMPK, DNAJA1, DNAJA2, DPM1, DYRK1A, DYRK1B, DYRK2,
E2F6, EEF2, EFEMP1, EGFR, EIF2AK1, EIF2AK2, ELAVL1, EMD, EP300, EPHA1, EPHA2, EPHA3, EPHA4, EPHA5, EPHA6, EPHA7, EPHA8, EPHB1, EPHB2, EPHB3, EPHB4, EPN3, ERBB2, ERBB3, ERBB4,
ERN1, ERN2, EZR, FBXO6, FEM1A, FES, FGFR1, FGFR2, FGFR3, FGFR4, FGR, FKBP1A, FKBP4, FKBP5, FPGS, FRK, FYN, GAK, GNA12, GNAI2, GRB2, GRK1, GRK2, GRK5, GRK6,
GSK3A, GSK3B, GUCY2D, HCK, HDAC1, HDAC10, HERC2, HGS, HIPK1, HIPK4, HRAS, HSP90AA1, HSP90AB1, HSP90B1, HSPA4, HSPB1, IGF1R, IKBKB, IKBKE, ILK, INPPL1, INSRR, INTS1, IRAK1, IRAK2,
IRAK3, IRF7, IRS1, IRS2, ITK, JAK1, JAK2, JAK3, KALRN, KDM6B, KDR, KIFBP, KIT, KLHL12, KRAS, LATS1, LATS2, LCK, LIMK1, LIMK2, LMTK2, LRRC59, LRRK1, LRRK2, LYN,
MADD, MAP2K1, MAP2K2, MAP2K3, MAP2K5, MAP2K6, MAP2K7, MAP3K10, MAP3K11, MAP3K14, MAP3K2, MAP3K20, MAP3K3, MAP3K4, MAP3K5, MAP3K6, MAP3K7, MAP3K8, MAP3K9, MAP4K1, MAP4K2, MAP4K3, MAP4K4, MAP4K5, MAPK1,
MAPK12, MAPK14, MAPK3, MAPK4, MAPK6, MAPK8, MAPK8IP3, MAPK9, MAPKAPK2, MAPKAPK3, MAPKAPK5, MARK2, MARK3, MARK4, MAST1, MAST2, MAST3, MAST4, MASTL, MATK, MELK, MEPCE, MERTK, MINK1, MKNK1,
MKNK2, MLH1, MMS19, MSN, MYH9, MYLK, MYLK4, MYO18A, NEK3, NEK4, NEK9, NELFCD, NFKB1, NPR1, NRBP1, NRK, NTRK1, NUAK1, NUAK2, NUDT14, OTUB1, OTUB2, OTUD4, OXSR1, P4HB,
PAK1, PAK2, PAK3, PAK4, PAK5, PAK6, PAN2, PASK, PBK, PCNX3, PDGFRB, PDIK1L, PDPK1, PDPK2P, PFAS, PHKG1, PHKG2, PIK3R1, PIK3R2, PIK3R3, PIM2, PIM3, PKM, PKN1, PKN2,
PKN3, PLA2G6, PLK1, PLK3, PLK4, POMK, PPP1CA, PPP1R16A, PPP6C, PRKAA1, PRKAA2, PRKACA, PRKACB, PRKAR1B, PRKAR2A, PRKCA, PRKCB, PRKCD, PRKCE, PRKCH, PRKCI, PRKCQ, PRKCZ, PRKD1, PRKD2,
PRKG2, PRKRA, PRKX, PRPF6, PSKH1, PSMD4, PTBP1, PTK2, PTK2B, PTK6, PXK, RAB34, RABGGTB, RABL6, RAD23B, RAF1, RAP1A, RAP1B, RB1, RCN1, RCN2, RELA, RET, RGS12, RHOA,
RHOG, RIOK2, RIPK1, RIPK2, RIPK3, RNF166, RNF2, ROCK1, ROCK2, RPL37, RPL39, RPS6KA1, RPS6KA2, RPS6KA3, RPS6KA4, RPS6KA5, RPS6KA6, RPS6KB1, RPS6KB2, RPS6KL1, RRAS, RRAS2, RYK, SCYL1, SDF4,
SFN, SGK1, SHARPIN, SHC1, SIK1, SIK2, SIK3, SIRT1, SLC25A1, SLC25A13, SLC25A22, SLK, SMAD3, SMG5, SPEG, SPTBN1, SQSTM1, SRC, SRMS, SRPK1, SRPK2, STAT1, STAT3, STK11, STK16,
STK17B, STK24, STK25, STK3, STK31, STK40, STRADA, STRADB, STUB1, SUMO1, SUMO2, SYK, SYMPK, TAOK1, TAOK2, TAOK3, TAPBP, TCP1, TEC, TECR, TESK1, TGFBR1, TGFBR2, TIE1, TIMM44,
TIMM50, TIRAP, TLK1, TLK2, TNIK, TNK1, TNK2, TOR1AIP1, TP53, TRAF2, TRAF6, TRIB3, TRIM28, TSC2, TUBA4A, TUBB6, TXK, TYK2, UBA1, UBA2, UBC, UBD, UBE2D1, UBE2D2, UBE2D3,
UBE2I, UBL4A, UBQLN1, UBQLN2, UIMC1, ULK1, ULK2, USP2, USP21, USP5, USP9X, VARS1, VCP, VRK3, WNK1, WNK2, WNK3, WNK4, XPO1, YBX3, YES1, YWHAB, YWHAE, YWHAG, YWHAH,
YWHAQ, YWHAZ, YY1, ZAP70, ZFAND2B
